GO term: (3R)-hydroxyacyl-[acyl-carrier-protein] dehydratase activity
Species: Xenopus laevis
Database: Gene Ontology annotations
Description: Catalysis of the reaction: a (3R)-hydroxyacyl-[acyl-carrier-protein] = a (2E)-enoyl-[acyl-carrier-protein] + H2O.
Identifier: GO:0019171
Synonyms: 3-hydroxyacyl-[acyl-carrier protein] dehydratase activity; 3-hydroxyacyl-ACP dehydratase activity
Parent terms: is a hydro-lyase activity
Aspect: molecular function
Evidence codes: IEA electronic annotation

Genes annotated directly (1):
- fasn.L (fatty acid synthase L homeolog): enables, IEA
